positive regulation of mast cell cytokine production (GO:0032765)
Homo sapiens, miEAA, GO Annotations indirect mature

microRNAs (108):
hsa-miR-33a-5p, hsa-miR-375-3p, hsa-miR-6785-5p, hsa-miR-6799-5p, hsa-miR-6079, hsa-miR-9500, hsa-miR-3612, hsa-miR-5196-5p, hsa-miR-3132, hsa-miR-1306-5p, hsa-miR-218-5p, hsa-miR-517-5p, hsa-miR-8063, hsa-miR-335-5p, hsa-miR-19a-5p, hsa-miR-4504, hsa-miR-6779-5p, hsa-miR-5701, hsa-miR-6780a-5p, hsa-miR-6499-3p, hsa-miR-34a-5p, hsa-miR-3913-5p, hsa-miR-6728-3p, hsa-miR-6819-3p, hsa-miR-137-3p,
hsa-miR-3689b-3p, hsa-miR-19b-1-5p, hsa-miR-4701-3p, hsa-miR-340-5p, hsa-miR-2681-5p, hsa-miR-4668-5p, hsa-miR-298, hsa-miR-6883-5p, hsa-miR-383-3p, hsa-miR-4776-3p, hsa-miR-455-3p, hsa-miR-10b-5p, hsa-miR-671-5p, hsa-miR-6516-5p, hsa-miR-222-3p, hsa-miR-1827, hsa-miR-6788-5p, hsa-miR-4728-5p, hsa-miR-650, hsa-miR-20a-5p, hsa-miR-6877-3p, hsa-miR-3689c, hsa-miR-7515, hsa-miR-3689a-3p, hsa-miR-638,
hsa-miR-4747-5p, hsa-miR-4774-5p, hsa-miR-20a-3p, hsa-miR-19a-3p, hsa-miR-30b-3p, hsa-miR-3154, hsa-miR-4738-3p, hsa-miR-574-5p, hsa-miR-887-5p, hsa-miR-30c-2-3p, hsa-miR-6823-3p, hsa-miR-146b-5p, hsa-miR-6861-5p, hsa-miR-199b-5p, hsa-miR-193b-3p, hsa-miR-149-3p, hsa-miR-197-5p, hsa-miR-5590-5p, hsa-miR-7106-5p, hsa-miR-106a-5p, hsa-miR-4490, hsa-miR-4305, hsa-miR-6871-5p, hsa-miR-4777-3p, hsa-miR-495-5p,
hsa-miR-5684, hsa-miR-2114-3p, hsa-miR-21-5p, hsa-miR-4524b-3p, hsa-miR-4743-5p, hsa-miR-549a-3p, hsa-miR-100-5p, hsa-miR-26b-5p, hsa-miR-30c-1-3p, hsa-miR-6736-5p, hsa-miR-1910-3p, hsa-miR-654-3p, hsa-miR-221-3p, hsa-miR-369-5p, hsa-miR-186-5p, hsa-miR-124-3p, hsa-miR-181c-5p, hsa-miR-6513-5p, hsa-miR-450a-1-3p, hsa-miR-4717-5p, hsa-miR-1262, hsa-miR-1229-5p, hsa-miR-1273h-5p, hsa-miR-4659a-5p, hsa-miR-2052,
hsa-miR-4455, hsa-miR-4659b-5p, hsa-miR-6511a-5p, hsa-miR-19b-2-5p, hsa-miR-6828-5p, hsa-miR-196b-3p, hsa-miR-3686, hsa-miR-3122
